Transcription factor: ZNF579 (zinc finger protein 579)
Species: Homo sapiens
Database: ChEA3 tissue library, hematopoietic
Content: genes co-expressed with the factor in samples of this tissue

Co-expressed genes (300):
B3GNTL1P2 RP4-744I24.4 ZNF281 AC243687.1 PRELID3BP5 RASSF2 ZFX FBXW4 P2RY2 THBS4 RPS4Y2 RAB11AP1 OTUD5 RP11-343H5.4 TMEM183AP1 AC090954.5 TUBA8 RP11-529H22.1 ADORA3 OR51B2 RP11-291L19.1 RP11-738O11.13 RP11-40F6.1 RP11-278L15.7 AC018712.2
ARF1P1 MS4A2 TRIM27 CMB9-14B22.1 ZEB1 RP11-686D22.3 EEFSEC ANXA2P3 RP11-420L9.2 LRRC47 MTG2 RP11-752P2.1 RP11-33B1.1 RP11-318C24.1 SPEM1 PTH2 RP11-69H14.9 RP11-63K6.1 TBC1D10A MLYCD CCDC97 OR5K3 HDC AC006326.3 THRAP3P1
TBCK USP8P1 LRFN4 RANP5 DCAF8L1 FBXL3 TCHP NIFKP2 SLC1A4 POPDC2 PLEKHM1 KDM3A TUBA4B LNX1 AC241585.1 TMEM163 MED26 IGBP1P3 RP11-468E2.2 PPIAP9 CTB-23I7.1 INPP5A TTC32 RPL23AP22 RP11-151H2.1
MRFAP1 AC254944.1 BRICD5 SLC18A2 RGPD6 PSMD12 TVP23BP1 AC105342.1 RP11-343C2.10 RP11-481H12.1 EPS8L1 MLECP1 TMEM220 MGMT RP11-395M19.1 RP13-235E23.1 TIMMDC1 CISD3 TPGS1 RPL6P7 RP11-440K22.1 CERS5 RP11-885L14.1 DLX3 SELENON
AC018463.5 RP11-641C17.2 MCM5 SNRPGP5 MRAS RP11-389O22.5 DDR1 GRM7 CCDC71 AMBN NEK5 TAS2R10 SIPA1 CBARP CD209 PAQR5 CMTM4 DAB2 BEST4 MYBPC2 IGIP CTD-2325A15.3 CTXN1 CT45A11P AC007560.1
PDE5A EBNA1BP2 UBOX5 ZFAND2A ZNF512B RP11-321C24.4 THRAP3 PGLS CXXC5 KRTAP5-8 CCM2 ZSCAN12 RP3-347M6.1 RASSF1 RP11-497K15.1 CASKIN1 CELA3B UBE2Z LINC03040 AC090804.1 BZW1P2 AC254952.1 IL17A CCNB1IP1P2 RPS4XP15
DAPK3 RP11-807C20.2 SULT1E1 FOXN2 TINCR MBD3L1 CCT5P2 LMBRD1 RP11-83A24.1 RP11-419M24.4 KLHDC7A RP11-348H3.2 ELF2 CNTN4 PFKFB2 TCF12 EIF4E2P2 ZC3H4 UGT1A12P AP000620.1 AP001331.1 RP11-45M22.4 TAS2R64P TPM3P9 AC114814.2
RP11-1081M5.3 ZDHHC8 MARCHF7 ANGPT2 RANP8 RP11-81H14.3 BNIP3P5 RP11-305B6.1 PRDX2P2 KRT18P52 CTD-2583A14.1 FAM78B AC019050.1 WDR43 CCDC85B GRIN3B SEPTIN7 CNTLN SPAG16 GNPTAB GIPC1 ETF1P3 PRIM1 SNAPC4 HIC1
PTPN2 CTD-2410N18.1 FAM231D DUSP16 ATG101 NSD3 OR5P3 SNAPC2 ITGB5 WRN MVD CTC-260F20.3 GOLGA3 TUBA4A MTND4P19 RP11-25H11.1 ATAD3C ADAT3 FUT3 PPIAP15 ERI3 PRUNE1 TPRX1 RP11-157J24.1 FP325317.1
LRFN1 PLGRKT ACE MRNIP EXOC5P1 GIPC3 ZNF697 FUCA1P1 UNC119B KRT18P37 AC083862.6 SETP1 SURF6 CYP17A1 POLD2P1 PUSL1 CCDC38 VPS37D ENAM RP11-34H11.3 TMUB1 RPL35P4 CH17-8C20.5 NLGN2 CTD-2331H12.5
PCGF2 OCLM RP11-57C19.2 ADCYAP1 XKR4 CTU1 MLPH ADGRL4 C2CD4A AC004158.1 RP11-232L2.1 CYP51A1P3 LONP1 NCAPD2 AC073465.3 RP11-810K23.6 IRF2BPL MOGS RPS7P14 CT476828.11 CT476828.22 NBPF14 RP13-228J13.10 HMG20B RP11-548K12.8
SSU72 BRD7P5 CAVIN4 ZNF461 MZT2A RCOR2 AC016142.1 AC104981.1 AL133335.1 NECAB3 DLL4 FAM27E2 HSPBP1 EIF3CL HSPB2-C11orf52 ZNF428 CTD-2026D20.3 ZNF558 CUX2 SLC25A5P5 AF196972.10 TPM3P7 AL357140.1 EVA1B VEGFB
